L-glucuronate reductase activity
Macaca mulatta, Gene Ontology annotations

Catalysis of the reaction: L-gulonate + NADP+ = D-glucuronate + H+ + NADPH.

Identifier: GO:0047939
Synonyms: glucuronate reductase activity
Parent terms: is a oxidoreductase activity, acting on the CH-OH group of donors, NAD or NADP as acceptor
Aspect: molecular function
Evidence codes: IEA electronic annotation

Genes annotated directly (2):
- AKR1A1 (aldo-keto reductase family 1 member A1): enables, IEA
- AKR1B1 (aldo-keto reductase family 1 member B): enables, IEA
